Gene set: GLO1
Species: Homo sapiens
Database: Harmonizome dataset Pathway Commons Protein-Protein Interactions
Description: glyoxalase I. The enzyme encoded by this gene is responsible for the catalysis and formation of S-lactoyl-glutathione from methylglyoxal condensation and reduced glutatione. Glyoxalase I is linked to HLA and is localized to 6p21.3-p21.1, between HLA and the centromere. [provided by RefSeq, Jul 2008] (NCBI Entrez Gene Database, 2739)
Link: http://www.ncbi.nlm.nih.gov/gene/2739
Set type: interacting protein
Association: protein-protein associations from low-throughput or high-throughput protein-protein interaction data
Measurement: association by data aggregation

Genes (275):
ACTA2, ACTB, ACTBL2, AGL, AHCY, AHSA1, AIFM1, ALB, ALDH1B1, AMPD1, ANAPC1, ASB12, ATG3, ATG4B, ATG7, ATP5F1A, ATP5F1B, BAG4, BUB3, C1QBP, CAD, CAMK2A, CAPZB, CARM1, CCT2,
CCT3, CCT6A, CCT7, CLTC, CLTCL1, CORO1C, CPAP, CPLX1, CSTA, CTPS1, CUL9, DAP3, DAZAP1, DDX1, DDX17, DDX3X, DDX41, DDX5, DGAT2L7P, DHX9, DLAT, DNAJA2, DNAJC10, DOK1, DSG1,
DSP, DYNC1H1, DYNC1LI1, EEF1A1, EEF1A2, EEF1B2, EEF1D, EEF1G, EEF2, ELAVL1, ENO1, EWSR1, FAM91A1, FASN, FLG, FLG2, FLNB, FLNC, FOXK1, FOXK2, FUS, FYCO1, GAPDH, GFAP, GGH,
GMPS, GPI, GSTP1, H1-2, HADHA, HERC2, HNRNPA0, HNRNPA1, HNRNPA2B1, HNRNPA3, HNRNPAB, HNRNPC, HNRNPCL1, HNRNPD, HNRNPDL, HNRNPF, HNRNPH1, HNRNPH2, HNRNPH3, HNRNPK, HNRNPL, HNRNPM, HNRNPR, HNRNPU, HNRNPUL1,
HSD17B10, HSP90AB1, HSP90AB2P, HSPA1B, HSPA1L, HSPA4, HSPA4L, HSPA5, HSPA6, HSPA7, HSPA8, HSPA9, HSPB1, HSPD1, HSPH1, HUWE1, IARS1, IGBP1, IGF2BP1, IKBKE, IKBKG, ILF2, ILF3, IQSEC1, ITPA,
JUP, KCNH2, KLHL12, KRT1, KRT10, KRT13, KRT14, KRT16, KRT2, KRT24, KRT5, KRT71, KRT75, KRT76, KRT77, KRT78, KRT9, KYAT3, LGALS3BP, LRRC47, LUC7L2, MAP1A, MAP1B, MAP1LC3B, MAP1S,
MAP3K13, MATR3, MCM3, MEOX2, MIF, MMP2, NFKB1, NPM1, NUCLEOLIN, NUDT1, NUDT21, NUP210, NUP88, PAICS, PCMT1, PCNA, PDCD6, PDHB, PDIA6, PDXK, PEF1, PFN1, PHB1, PHB2, PHGDH,
PKM, PLEC, PNP, PPIA, PPP1CC, PPP2R1A, PRDX1, PRDX2, PRDX3, PRKCI, PRKDC, PRPF8, PTBP1, RANBP2, RASSF5, RBM39, RBMX, RBMXL2, RCBTB1, RPL11, RPL12, RPL21, RPL22, RPL23A, RPL38,
RPL4, RPL8, RPLP0, RPLP1, RPLP2, RPS14, RPS20, RPS3, RPS4X, RPS8, RPTN, RTCB, RUVBL2, SAFB, SAFB2, SAMHD1, SEC23A, SEC24C, SERBP1, SFPQ, SHMT1, SLC16A1, SLC25A13, SLC25A5, SLC25A6,
SNRPB, SNRPC, SNRPD1, SNRPD3, SNRPE, SPTAN1, SPTBN1, SQSTM1, SRRM2, SRSF1, SRSF7, SSB, SSBP1, STK3, STK4, SYNCRIP, TAF15, TCP1, TFG, TGM3, TIA1, TIAL1, TIMM50, TMEM160, TNRC6B,
TRA2A, TRAP1, TRIM21, TRIM28, TTN, TUBA1C, TUBA4A, TUBB, TUBB1, TUBB2A, TUBB4B, TUFM, TXN, U2AF2, UBA52, UBC, VIM, WDR48, XPNPEP3, XRCC5, XRCC6, YAE1, YBX3, ZNF207, ZNF326
